BL562 (COPS2)
Homo sapiens, Harmonizome dataset NURSA Protein Complexes

Set type: protein complex
Association: protein-protein complex associations by identification of protein in complex recovered using IP-MS
Measurement: protein complex by immuno-precipitation followed by mass spectrometry

Genes (112):
ACTB, ACTG1, ACTG2, AHSA1, ANXA1, ANXA2, ANXA7, ARHGAP1, ATXN10, CAPRIN1, CCT2, CCT3, CCT4, CCT5, CCT7, CCT8, CLIP1, CLIP2, COPZ1, CSE1L, CTTN, CUL5, DCD, DDX19B, DDX3Y,
DIAPH1, DNAH9, EEF1A1, EEF1A2, EEF1G, EEF2, EFCAB7, EIF3F, EIF4A1, EIF4A3, EIF4G1, EPRS1, EPS15L1, FASN, FEN1, FTH1, GCN1, HAS1, HNRNPK, HNRNPU, HSP90AA1, HSP90AB1, HSPA1A, HSPA1B, HSPA1L,
HSPA2, HSPA5, HSPA6, HSPA8, HSPB1, HSPD1, IPO5, IQGAP1, KIF4A, KNSTRN, KPNA6, LARS1, LDHB, MAP2K2, MOB1A, MYL6, NAP1L4, NDRG1, NIBAN2, NSF, PCBP1, PCBP2, PCMT1, PCMTD1, PDCD6IP,
PGAM1, PHGDH, PKM, PRDX1, PRDX2, PRDX6, PRKAR2A, PSMD14, RAB10, RAVER1, RCBTB1, RUVBL2, SHMT1, SQSTM1, TCP1, TNPO2, TPI1, TRA2A, TRIM21, TRIP13, TRMT2A, TUBA1C, TUBA3E, TUBA4A, TUBB,
TUBB2A, TUBB2B, TUBB3, TUBB4B, TUBB6, TUBB7P, UBA52, VIM, XPO1, YWHAB, YWHAE, YWHAZ
